Organism: Xenopus tropicalis
Source: Alliance of Genome Resources disease annotations
Evidence codes: IEA electronic annotation

Associated genes (1):
- sgce (sarcoglycan epsilon): implicated via orthology, IEA based on SGCE (Hsa), Sgce (Mmu)

Disease: myoclonic dystonia 11
A myoclonic dystonia that is characterized by myoclonic jerks affecting mostly proximal muscles, and has material basis in autosomal dominant inheritance of heterozygous mutation in the epsilon-sarcoglycan gene (SGCE) on chromosome 7q21.
Identifier: DOID:0090034
Synonyms: dystonia 11; DYT11; SGCE-related condition; SGCE-RELATED DISORDERS
Parent terms: is a autosomal dominant disease; is a myoclonic dystonia
